Organism: Homo sapiens
Source: ChEA3 tissue library, skin
Content: genes co-expressed with the factor in samples of this tissue

Co-expressed genes (300):
AC009336.19, HOXD1, LRRC45, INPPL1, HOXB2, HOXB4, PPP1R12C, HOXB7, SLC4A2, DUSP15, TMCC2, LHB, ADCY6, CLCN7, GLYATL3, HOXB6, PKN3, MYO9B, RTEL1, SNRNP70, TEX22, USP35, CEP131, ABR, CCDC154,
WHRN, TMEM240, PKN1, PPP1R9B, GPAT4, SNX8, LYPD8, RP11-56M3.1, CIC, TXNDC5, U91328.2, TSC22D4, BAG6, TAOK2, ARHGDIA, NEURL4, ZNF628, CABLES1, GDI1, RP11-126O22.8, PLXNB3, PPP6R1, HMG20B, AKT1, PRKCSH,
CRTAP, PI4KA, MMP17, PLOD3, TNFRSF14, RAB5C, GRAP, CTB-60B18.6, MMP23B, FOXD1, C1QL4, NAGLU, CENPB, MAP3K11, RNF40, OS9, SP7, MICAL1, PRKACA, RAB11FIP3, USF2, H2BP2, MYLK2, TELO2, BAHCC1,
HOXB3, PTTG1IP, FOXO4, RP11-350J20.9, ABCB5, AMDHD2, DPP7, MLLT1, STARD3, TAMALIN, HOXC4, CPSF1, HCN2, ST3GAL4, LMF2, U2AF2, ZFYVE27, GNL1, C2CD4B, TP53I13, RP11-22B23.1, RPP25, WDR81, RAB35, NUCB1,
CTB-60B18.10, CLASRP, CMTR1, AC018755.16, TEPSIN, SGSM2, ANXA6, RP11-468E2.6, CGB3, SEPHS2, SUPT5H, AHSP, ATN1, TAF6L, MAEA, HOXB5, ANAPC2, HDGFL1, MED15, SART1, FAM222A, HGS, LZTR1, CLPTM1, RPS6KA2,
SOX10, NKX3-2, IP6K1, SZRD1, HSF4, HOXC5, MLPH, CTD-3222D19.2, ARFGAP1, SRRT, GNAS, TRIM3, ATP6AP1, TBC1D9B, ADD1, HOXB8, CCDC106, EML3, PIGQ, ACIN1, PHOSPHO1, SLC38A10, MAST2, PPP1R37, LSM14B,
DTX3, SGSM3, MTCH1, DDX12P, ACADS, MAPK8IP3, PIP4K2B, CHD3, VAT1, DUX4L47, CALM3, TBC1D16, KCNAB2, RP11-540D14.8, TTYH2, GANAB, RTP3, MAP3K3, OGFR, CYP2T3P, RP11-15H20.2, CIMAP1D, ESM1, NKX6-1, HLA-DRB2,
GYS1, ABCA2, MGAT4B, HNRNPLP2, RAI1, SPATA25, UBTF, RP11-109L13.5, PCDHGC3, RAB1B, SF3A2, RAB28P1, SCARF2, MBD3, RANBP3, ASXL1, ZNF821, RAMP2, IL17D, FAM50A, CTSF, MXD4, TYK2, CDK2, HBG1,
INO80E, MAZ, ENGASE, APBB1, BRAT1, RXRB, C21orf140, PPP6R2, SFTPC, NPM1P14, PTOV1, GSTA7P, HOXD3, ZNF316, HOXC6, CFL1, HPCAL1, RP11-566K19.11, SH2B1, LZTS2, SORBS3, CYGB, ZNF653, ARHGAP33, NAPA,
TLN1, PBXIP1, FAM219A, DIRAS1, PLEKHM2, APBB3, MFSD12, USP20, FOXG1, GPAA1, AC015688.3, GIPC3, PEPD, HSF1, TPCN2, INF2, RAB32, PTMS, TGFB1, SUPT6H, CORO1B, TTYH3, GNAI2, GIGYF1, PRXL2B,
KLHL17, RP11-834C11.12, NHLRC4, MCF2L, CLEC11A, BRSK1, DAPK3, SLC23A2, CTSZ, DVL3, KRTAP20-2, IL17B, CRTC1, ENO2, MED24, OR2L13, RP11-74K11.1, MBTPS1, RPA1, ITPKB, HTR1B, HBM, GYPC, RP11-178C3.8, TMEM94,
AKT2, CCDC116, TMEM121, ABTB1, CDIPT, RP11-757O6.4, FERMT3, TRAK2, PRRC2A, MEPCE, CTD-3105H18.16, FZR1, CAPN3, ARHGEF25, PRCC, PLCG1, KHSRP, ROBO4, KDM4E, RP11-15K19.2, CDC37, EPHX1, DIPK1B, PTPRM, PFKL

Transcription factor: HOXD4 (homeobox D4)
